Organism: Danio rerio
Source: Gene Ontology annotations
Aspect: biological process
Evidence codes: ISS sequence or structural similarity

Genes annotated directly (1):
- rpa1 (replication protein A1): involved in, ISS

Further genes annotated to more specific terms (14):
- acd (ACD shelterin complex subunit and telomerase recruitment factor)
- aurkb (aurora kinase B)
- ints6l (integrator complex subunit 6 like)
- knl1 (kinetochore scaffold 1)
- kntc1 (kinetochore associated 1)
- mrnip (MRN complex interacting protein)
- nbn (nibrin)
- pphln1 (periphilin 1)
- rcc2
- spdl1 (spindle apparatus coiled-coil protein 1)
- tasorb (transcription activation suppressor b)
- terf2 (telomeric repeat binding factor 2)
- tnksb (tankyrase, TRF1-interacting ankyrin-related ADP-ribose polymerase b)
- zwilch (zwilch kinetochore protein)

GO term: protein localization to chromosome
Any process in which a protein is transported to, or maintained at, a specific location on a chromosome.
Identifier: GO:0034502
Synonyms: protein localisation to chromosome
Parent terms: is a protein localization to organelle
Child terms with annotated genes: protein localization to chromosome, telomeric region (3); protein localization to chromatin (4); protein localization to chromosome, centromeric region (6); protein localization to condensed chromosome (6); protein localization to site of double-strand break (1)
